RNA polymerase II CTD heptapeptide repeat S5 kinase activity
Gallus gallus, Gene Ontology annotations

Catalysis of the reaction: ATP + RNA polymerase II large subunit CTD heptapeptide repeat (consensus YSPTSPS) = ADP + H+ + RNA polymerase II large subunit phosphoserine (position 5).

Identifier: GO:0140836
Synonyms: RNA polymerase II C-terminal domain S5 kinase activity
Parent terms: is a RNA polymerase II CTD heptapeptide repeat kinase activity
Aspect: molecular function
Evidence codes: IEA electronic annotation

Genes annotated directly (1):
- CDK7 (cyclin dependent kinase 7): enables, IEA
